Set: Hypertension
Species: Homo sapiens
Database: Harmonizome dataset DisGeNET Gene-Phenotype Associations
Description: Persistently high systemic arterial BLOOD PRESSURE. Based on multiple readings (BLOOD PRESSURE DETERMINATION), hypertension is currently defined as when SYSTOLIC PRESSURE is consistently greater than 140 mm Hg or when DIASTOLIC PRESSURE is consistently 90 mm Hg or more. (Experimental Factor Ontology, EFO_0000537)
Link: https://www.disgenet.org/browser/0/1/0/C0745136
Set type: phenotype
Association: gene-phenotype associations curated from genetic association studies
Measurement: genetic association by data aggregation from genome-wide association and other genetic association studies

Genes (19):
ARVCF, CAV1, CCN2, CCR6, COMT, GP1BB, HIRA, HLA-B, HLA-DRB1, HMBS, IL12B, IRF5, JMJD1C, MLX, MYMK, RREB1, SEC24C, TBX1, UFD1
